Organism: Danio rerio
Source: Alliance of Genome Resources disease annotations
Evidence codes: IEA electronic annotation; TAS traceable author statement

Associated genes (13):
- mettl13 (methyltransferase 13, eEF1A lysine and N-terminal methyltransferase): implicated via orthology, IEA based on METTL13 (Hsa)
- tbc1d24 (TBC1 domain family, member 24): implicated via orthology, IEA based on TBC1D24 (Hsa)
- gjb8 (gap junction protein beta 8): implicated, TAS PMID:41588186
- mto1 (mitochondrial tRNA translation optimization 1): implicated via orthology, IEA based on MTO1 (Sce)
- alg10 (ALG10 alpha-1,2-glucosyltransferase): implicated via orthology, IEA based on Alg10 (Mmu)
- lrp5 (low density lipoprotein receptor-related protein 5): implicated, TAS PMID:28677207
- dync2h1 (dynein cytoplasmic 2 heavy chain 1): implicated via orthology, IEA based on btv (Dme)
- wfs1b (Wolfram syndrome 1b (wolframin)): implicated via orthology, IEA based on Wfs1 (Mmu)
- wfs1a (Wolfram syndrome 1a (wolframin)): implicated via orthology, IEA based on Wfs1 (Mmu)
- ppip5k2 (diphosphoinositol pentakisphosphate kinase 2): implicated via orthology, IEA based on Ppip5k2 (Mmu)
- iqgap3 (IQ motif containing GTPase activating protein 3): implicated, TAS PMID:40239295
- ush2a (Usher syndrome 2A (autosomal recessive, mild)): implicated via orthology, IEA based on USH2A (Hsa)
- klc2 (kinesin light chain 2): implicated via orthology, IEA based on Klc2 (Mmu)

Further genes annotated to more specific terms (218):
pde1cb, dcdc2b, tomt, gab1, acta2, si:dkey-71l4.3, diaph3, gas2b, prps1a, gsdmeb, si:dkeyp-15a6.2, prpsap1, p2rx2, grxcr1a, scdb, kars1, rest, wbp2, cldn2, si:ch211-181d7.2, cdh23, foxi3b, pls1, atoh1b, ildr1a,
lhfpl5b, si:dkey-121n8.7, tmc1, usp48, trpv4, myo6b, cdc14ab, gjb3, cd164, slc12a2l, si:ch73-286h23.3, si:dkey-23k10.2, espnlb, nars2, si:dkey-230i18.2, myh14, cdc14b, si:dkey-121n8.5, map1b, si:ch211-137a8.2, lhfpl3, hgfb, tmem132e, cabp2a, tmie,
pcdh15b, ripor2, pdzd7b, clrn2, eps8l2, pou4f3, foxi3a, lhfpl4b, si:dkey-26m3.3, tnca, rnh1, nlrc9, six1b, pde1ca, trmu, myo6a, serpinb1l3, smpx, si:dkey-71l4.4, otogl, grb2b, tmtc4, grxcr1b, si:ch211-207e19.2, si:ch211-133h13.1,
lhfpl4a, ccdc50b, actb2, acta1a, espnla, gipc3, diablob, crym, diaph2, pkhd1l1.1, ror1, col4a6, esrp1, espn, ccdc50a, otofb, grapb, nlrp3l2, acte1, si:dkey-11n14.1, prps1b, cabp2b, marveld2a, loxhd1a, dre-mir-96,
triobpa, si:dkeyp-100h4.1, actc1b, dmxl2, otofa, slc12a2, tmprss3b, zgc:173729, slc26a4, tprn, aifm1, myo7ab, trrap, slc44a4, spns2, six1a, col11a1b, diabloa, hgfa, prpsap2, adcy1a, atoh1c, si:dkey-7i4.1, slc17a8, pdzd7a,
cib2, actc2, eya4, si:ch211-187g4.1, tspeara, si:dkeyp-77c4.1, atp2b2, myo15ab, clic5b, elmod3, foxi1, gsdmea, nlrp12l, zgc:162472, si:ch211-76m11.3, loxhd1b, actb1, si:dkey-165e24.1, pcdh15a, marveld2b, cldn3d, adcy1b, thoc1, ildr1b, osbpl2a,
gpr156, esrrb, mcm2, whrnb, atoh1a, eps8b, whrna, si:dkey-250k15.7, lhfpl5a, abcc1, tncb, grb2a, grhl2a, si:ch211-226o13.1, cdc14aa, homer2, col11a1a, tmem43, scd, clic5a, otoa, nlrp3, tbl1x, tmprss3a, afg2b,
myo3a, stx4, myh9a, grapa, kitlgb, si:ch211-196h16.5, slc26a5, otog, nlrc7, si:ch73-24k9.2, lmx1a, serpinb14, greb1l, col11a2, myo15aa, nlrc8, tspearb, ush1c, eps8a, s1pr2, kitlga, atp11a, msrb3, osbpl2b, triobpb,
met, si:ch211-181d7.1, serpinb1l1, ptprq, pkhd1l1.2, si:dkey-82i20.1, kcnj10a, myo7aa, si:ch211-149a19.3, pi4kb, grhl2b, coch, pjvk, nlrc11, tecta, myh9b, acta1b, mpzl2b

Disease: nonsyndromic deafness
An auditory system disease that is associated with permanent hearing loss caused by damage to structures in the inner ear and/or the middle ear, which is not associated with other signs and symptoms.
Identifier: DOID:0050563
Synonyms: isolated deafness; Nonsyndromic Hearing Impairment; Nonsyndromic Hearing Loss; nonsyndromic hearing loss and deafness; undifferentiated deafness
Parent terms: is a Deafness
Child terms with annotated genes: autosomal dominant nonsyndromic deafness (117); autosomal recessive nonsyndromic deafness (113); X-linked nonsyndromic deafness (7); drug-induced hearing loss (1); Y-linked deafness (1)
